Human alphaherpesvirus 1: curated Gene Ontology annotations
Source: UniProt-GOA
Evidence codes: IDA direct assay; IMP mutant phenotype; IPI physical interaction

DNA double-strand break processing involved in repair via single-strand annealing (biological process, GO:0010792)
- AE (Deoxyribonuclease): involved in, IDA PMID:22912580

DNA-templated viral transcription (biological process, GO:0039695)
- RS1: involved in, IDA PMID:9696805

negative regulation of viral genome replication (biological process, GO:0045071)
- UL54 (Herpes viral adaptor REF-binding domain-containing protein): involved in, IMP PMID:19321610

negative regulation of viral transcription (biological process, GO:0032897)
- UL54: involved in, IMP PMID:19321610

protein export from nucleus (biological process, GO:0006611)
- UL54: involved in, IDA PMID:20410270

regulation of protein stability (biological process, GO:0031647)
- UL54: involved in, IMP PMID:19321610

identical protein binding (molecular function, GO:0042802)
- UL54: enables, IPI with UniProtKB:I3TCB5 PMID:19730696

nucleic acid binding (molecular function, GO:0003676)
- UL54: enables, IDA PMID:20410270; enables, IPI with RNAcentral:URS0000EC1A22_9606 PMID:20410270

protein binding (molecular function, GO:0005515)
- UL54: enables, IPI with UniProtKB:P11940 PMID:15567442; enables, IPI with UniProtKB:P55884 PMID:15567442; enables, IPI with UniProtKB:Q04637 PMID:15567442
- UL16 (Tegument protein UL16): enables, IPI with UniProtKB:F8RFZ7 PMID:19730696
